MSA1 (Msa1p)
Saccharomyces cerevisiae, TFLink, small- and large-scale evidence

Targets (3):
- YJU2 (mRNA splicing protein YJU2)
- FLO11 (Flo11p)
- MSB2 (Msb2p)
